# PMC6305672-MGG3-6-1168-s001.docx-2-CHEK2 CHEK2

Organism: Homo sapiens
Source: Enrichr library Rummagene kinases
Set type: gene sets mined from supplementary tables of open-access papers
Resource: https://rummagene.com/

Genes (18):
COL7A1, CYLD, DDB2, DICER1, DIS3L2, DKC1, DOCK8, EGFR, ELANE, ERCC2, ERCC3, ERCC4, ERCC5, EXT1, EXT2, FAH, FANCA, FANCC

Study: PMC6305672
